excretory canal
Caenorhabditis elegans, WormEnrichr library Anatomy GeneRIF Predicted zscore

Set type: genes predicted for the term from their co-expression with genes already linked to it

Genes (200):
aat-5, abts-3, ace-2, acy-1, acy-3, aex-3, atgp-1, B0198.3, bam-2, bar-1, blmp-1, bug-1, C11E4.6, C14A4.12, C26D10.6, C34F6.10, camt-1, ccch-1, cdk-14, ceh-18, ckr-2, clc-6, clc-8, clip-1, cpna-5,
deb-1, dep-1, dlk-1, dmsr-1, dnbp-1, dyc-1, eff-1, egl-13, egl-15, egl-19, egl-30, egl-44, egl-8, eps-8, exp-2, F14B8.5, F21D12.3, F28C1.3, F28E10.1, F32B5.7, F35B12.10, F42C5.9, F43B10.1, F54D1.6, F54E4.3,
fdgt-1, feh-1, fln-2, frm-3, fut-8, gar-3, gbb-1, gfrl-1, gid-2, gly-6, gsa-1, H10E21.5, H11E01.3, hda-4, hif-1, hlb-1, hlh-30, inx-1, inx-12, inx-13, inx-5, inx-6, itx-1, jph-1, K02A6.3,
K05F1.6, K09F5.6, kcc-2, kin-1, kin-2, kin-29, kin-36, klp-3, klp-4, kvs-5, lec-3, let-756, lev-10, lgc-39, lim-9, lin-14, lin-18, lin-2, lron-3, mca-2, mgl-2, mig-39, mlk-1, mpz-1, mrp-1,
mxt-1, ncs-2, ncx-2, nep-11, nep-2, nep-21, nep-26, nhl-1, nhr-1, nhr-14, nhr-3, nhr-40, nhr-45, nhr-97, nkb-3, nlg-1, nrfl-1, nrx-1, oac-46, pat-12, pde-4, pdfr-1, pef-1, pitp-1, plc-1,
plx-2, prmn-1, ptp-1, ptp-3, R02F11.3, R07G3.8, rbf-1, rga-5, rgs-6, rhgf-1, rig-3, rpy-1, rrc-1, rskn-2, sad-1, saeg-1, sem-4, shn-1, slo-1, slo-2, sma-9, snf-3, soc-2, sorb-1, spv-1,
srr-4, svh-5, syd-1, syg-1, T01E8.1, T12A7.2, T13H5.1, T14B1.1, T21B6.3, T23F2.2, T28D6.4, tax-6, tbc-7, tmc-1, tmem-24, tni-4, tns-1, tom-1, tpa-1, uig-1, unc-1, unc-10, unc-103, unc-115, unc-13,
unc-14, unc-18, unc-2, unc-36, unc-43, unc-49, unc-53, unc-79, unc-80, unc-82, unc-83, unc-9, unc-96, W03G11.4, W05B5.1, W05F2.4, wdr-62, Y43E12A.2, Y64G10A.7, Y9C2UA.1, ZC190.4, ZC455.1, zfh-2, ztf-27, zyx-1
